microRNA set: NONMMUG044201
Species: Mus musculus
Database: miEAA, NPInter precursor

microRNAs (4):
mmu-mir-223, mmu-mir-375, mmu-mir-224, mmu-mir-200b
